Organism: Mus musculus
Source: miEAA, NPInter mature

microRNAs (22):
mmu-miR-127-3p, mmu-miR-1951, mmu-miR-211-5p, mmu-miR-302a-3p, mmu-miR-30a-3p, mmu-miR-30b-3p, mmu-miR-30c-2-3p, mmu-miR-30d-5p, mmu-miR-30e-3p, mmu-miR-384-3p, mmu-miR-431-3p, mmu-miR-465a-3p, mmu-miR-465b-3p, mmu-miR-465c-3p, mmu-miR-494-3p, mmu-miR-501-3p, mmu-miR-543-3p, mmu-miR-544-3p, mmu-miR-6240, mmu-miR-684, mmu-miR-713, mmu-miR-875-3p

microRNA set: Pum1
